Organism: Homo sapiens
Source: ChEA3, GTEx co-expression library
Content: the 300 genes whose expression follows the factor's most closely across GTEx samples

Co-expressed genes (300):
BORCS6, NFKBIL1, TMEM187, RNPEPL1, ZNF787, ZNF581, IMPA2, NOA1, TMUB1, ZDHHC12, C14orf93, BRMS1, NSUN5, BCKDK, RAB3D, MED11, ARAF, ZNF282, CCDC22, IGBP1, SPSB3, RFXANK, PRELID1, DHRS12, NUDT22,
APBA3, VPS51, FAM89B, WDR83OS, YJU2, PGLS, EIF4EBP3, UXT, CHMP6, MED16, TRABD, COMTD1, INTS15, MKNK1, RNF113A, ZMAT5, EXOSC1, ZXDC, NFYC, TBC1D22A, RAB24, FBXL8, RNF167, EIF3G, TPST2,
GPATCH3, TMED1, TEN1, CHCHD5, TRADD, XKR8, C6orf47, EIF4EBP1, FKBPL, PSMD9, LAMTOR2, BRI3, MPPE1, NME6, MLX, POLR1D, HAUS4, RAB1B, MRPS34, PUSL1, STX5, SURF1, PAFAH2, LFNG, TEPSIN,
C2orf68, SMUG1, POLR1H, GEMIN7, PPCDC, MSRB1, TMEM179B, NUBP2, PMF1, ZFPL1, TIMM17B, ZNF408, KIAA2013, STX10, FBXO6, BLOC1S3, TMEM102, STK16, UBALD2, CTDNEP1, DHRSX, ZDHHC24, HDDC3, BACC1, MIF4GD,
SCNM1, PYCARD, YIPF3, JAGN1, LENG1, AGTRAP, PCGF1, HOMER2, PLP2, IL22RA1, MXD3, LINC00339, CHMP2A, ADAT3, RPS6KB2, JTB, SLC43A1, RUFY1, HDGFL3, CAMSAP2, ZNF341, HSD17B8, TMEM60, YIPF1, UBOX5,
DNM1L, ZBTB42, RNF135, CYREN, SART1, SLC49A4, ZNF865, TAF12, TADA2B, PUS3, AXIN1, TIGD5, FRAT2, TSEN34, ALG12, STXBP2, VPS37C, RNF31, ZBTB3, MRPL23, PIGC, DNAJB12, WDR45, IRAK4, NOB1,
EXOSC5, LITATS1, CHTF8, PQBP1, SYTL1, RRP36, CASP4, ISY1, DDX54, PPP1CA, APRT, PWWP2B, RXRA, TIMM29, ZNF586, GPR108, CNPY3, TMEM238, CLN3, ACSF3, SDHAF1, MED18, CTU1, MOB3C, SLC38A5,
PPP4C, UBXN1, ABT1, IL10RB, WRAP73, TAF6L, PRICKLE3, INTS5, THAP11, DDX49, SH2B2, DNTTIP1, DEDD, DYM, AP5B1, MMADHC, GRAMD1A, PLIN5, COMMD5, CCDC174, MVB12A, ZSCAN16, SWSAP1, SNAI3, CCDC97,
EDEM2, RPL18A, ZNF622, GNG5, AUP1, UQCC3, MAP2K7, ABI2, NAIF1, HSPBAP1, ATG4A, POLD4, OXLD1, AKAP11, TSPO, UBE2F, PIH1D1, RPL13AP5, SCAND1, TECPR1, LYPLA2, SLX1A, GNB2, TMEM52, SPPL2A,
TOM1, NR2C2AP, DNAL1, RHOG, ZFPM1, THAP3, ZNF710, SHKBP1, TIRAP, RAB5IF, BBC3, ST6GALNAC4, ASCL2, SPIN1, MORF4L1, RIPK3, EEF1D, NOSIP, CCNDBP1, CYB561D1, TCIRG1, ZNF467, AP2B1, RAMAC, UBE2R2,
SLC25A45, SPINK1, PDCD2, NF1, SDF2, CDC42BPA, BHLHA15, TMEM11, PNMA1, KIRREL2, URM1, SLC67A2, SDHAF2, DNAJC17, ZNF526, WDR74, CELA3A, VMAC, PGAP6, ASB16-AS1, PCBP1, EIF1AD, POLL, DNAJC18, ZBTB7B,
TALDO1, VMA12, SNRNP35, BCL2L12, EIF3F, RAF1, ABHD5, CDC26, FLAD1, CDA, SIRT7, QTGAL, FADD, RNF181, TRIM27, SSR2, KLK1, DEF6, CLCN6, LINC00324, SHLD1, SCYL3, H3-3A, NQO2, TWF2

Transcription factor: ZNF524 (zinc finger protein 524)
